# PMC3435504-msb201237-s2.xls-Supp Table 4a-STAT1 STAT1

Organism: Homo sapiens
Source: Enrichr library Rummagene transcription factors
Set type: gene sets mined from supplementary tables of open-access papers
Resource: https://rummagene.com/

Genes (273):
AATF, ABCC4, ABCD3, ACAD8, ADAT1, ADGRA3, AGO2, ALPK1, ANKHD1, ANKHD1-EIF4EBP3, APBB2, ARF4, ARID4B, ARL4C, ASF1B, ATP8B1, AUP1, BCL6, BPGM, BPNT2, BRCA1, BUB3, C1RL, C1S, C3AR1,
CASP7, CBFB, CBX3, CCDC47, CD63, CD9, CDC20, CDC73, CDCA3, CEBPZ, CEP55, CHST11, CHUK, COA4, COL11A1, COL4A1, COL4A2, COPB2, COPZ1, CPEB3, CPT2, CRY1, CUEDC1, CYBC1, DCLRE1C,
DDB2, DDIT3, DDIT4, DDOST, DDX23, DDX56, DEK, DENND1B, DFFB, DIMT1, DIS3, DLG5, DNAJB1, DPP3, DSN1, DTL, DUSP4, DYRK2, E2F8, EDEM2, EFNA1, EGR2, EIF2AK3, EIF3I, EIF4E2,
ELOB, ESRRA, ETV6, FANCI, FBXO5, FKBP14, FNDC3B, FPR1, FRAT1, FTSJ1, FUS, FXYD5, FZD5, GADD45G, GAR1, GIN1, GLA, GMPPA, GNAI3, GOLT1B, GSTK1, H2AC4, H2AC8, H2AZ1, H6PD,
HAS2, HAT1, HAUS6, HIKESHI, HNRNPA2B1, HNRNPF, HNRNPM, HOXA1, HOXA10, HSPB1, HSPBAP1, HSPE1, HYPK, IFI30, IFI35, IFIT3, IFNAR2, IFNGR2, IFRD1, IFT20, IGFLR1, IL10RB, ING3, INTS7, INTS8,
INTS9, IPO4, IPO8, IRF1, IRF2, IRF7, JUN, KAT2B, KIF20A, KIF2C, LAMA5, LAP3, LGALS1, LGALS3BP, LIMA1, LMNB1, LRP10, LSG1, LSM14A, MAFF, MAK16, MAP3K14, MAP3K6, MAVS, MCPH1,
MCUB, MED12, MEMO1, MIS12, MORC3, MRPL3, MRPL42, MSX1, MT1X, MT2A, MTDH, MTG1, MTX1, MVP, MYB, MYD88, MYO1C, NABP2, NAV2, NCSTN, NFIB, NGFR, NMI, NRP1, NUP107,
NUP88, ORC2, PAIP1, PAXBP1, PDCD6IP, PGF, PHACTR4, PHB1, PIBF1, PIMREG, PKMYT1, PKN1, PLCG1, PLXNB2, PNO1, POLD2, POLR2F, PPCDC, PRC1, PRIM1, PRKD2, PROS1, PRPF4, PSRC1, PUS3,
RAB27A, RACGAP1, RAP1A, RBM12, RBM3, RECQL, RELA, RHBDF1, RHOA, RIT1, RNF38, RPL18A, RPN2, RPS21, S100A3, S100PBP, SAP30, SCAMP2, SCP2, SEC61G, SERPING1, SERPINH1, SGPL1, SH3GLB1, SKIC8,
SLC1A5, SLC35D2, SLC5A3, SMC4, SMC6, SMURF2, SOCS2, SP110, STAT3, STK3, TAF11, TARS1, TBC1D31, TBCCD1, TBL1XR1, TCF12, TCF4, TDG, TGIF1, THADA, TIMP2, TM4SF1, TMEM121, TMEM208, TMEM248,
TMEM267, TNC, TNIP2, TNPO3, TOR3A, TRIM14, TRIP13, TRMU, TSPAN31, TXLNA, UBE2L6, UBFD1, UEVLD, UQCRQ, VAMP4, VASH2, VEZF1, YBX3, ZC3HAV1, ZFYVE16, ZMYM1, ZNF24, ZNF410

Study: PMC3435504
